Organism: Homo sapiens
Source: DGIdb

Targets (5):
- ALDH1A1 (aldehyde dehydrogenase 1 family member A1): DTC
- POLH (DNA polymerase eta): DTC
- EHMT2 (euchromatic histone lysine methyltransferase 2): DTC
- GPR55 (G protein-coupled receptor 55): DTC
- MAPT (microtubule associated protein tau): DTC

Compound: SJ000014858
